polydactyly
Homo sapiens, Harmonizome dataset GeneRIF Biological Term Annotations

Set type: biological term
Association: gene-biological term associations from literature-supported statements describing functions of genes
Measurement: association by literature curation

Genes (20):
BBS4 DEL9P DYNC2H1 DYNC2I2 EVC EVC2 FBXW11 FGFR2 GLI2 GLI3 IFT80 LMBR1 LZTFL1 MIPOL1 MKS1 PITX1 SDCCAG8 SHH TMEM67 WDR35
